Organism: Schizosaccharomyces pombe
Source: PomBase single-locus phenotype annotations

Genes whose perturbation gives this phenotype (7):
- myo2 (myosin II heavy chain myo2): myo2-LT (fusion_or_chimera, Not assayed or wild type, microscopy) PMID:30928696; myo2-ST (fusion_or_chimera, Not assayed or wild type, microscopy) PMID:30928696
- cdc4 (myosin II light chain cdc4): cdc4delta (deletion, microscopy) PMID:21422229
- mid1 (anillin-related medial ring protein Mid1): mid1-helix*-NLS* (amino_acid_mutation, Overexpression, microscopy) PMID:15572668; mid1-(1-800) (partial_amino_acid_deletion, Not assayed or wild type, microscopy) PMID:22427686; mid1-(1-100)-(401-800) (partial_amino_acid_deletion, Not assayed or wild type, microscopy) PMID:22427686; 4 more
- arf6 (ADP-ribosylation factor-like protein Arf6): arf6-G2A (amino_acid_mutation, Not assayed or wild type, microscopy) PMID:34958661; arf6-N3-S10 (partial_amino_acid_deletion, Not assayed or wild type, microscopy) PMID:34958661; arf6-K11-F17 (partial_amino_acid_deletion, Not assayed or wild type, microscopy) PMID:34958661
- cdc15 (F-BAR domain protein Cdc15): cdc15delta (deletion, microscopy) PMID:21422229
- cdr2 (serine/threonine protein kinase Cdr2): cdr2-E177A (amino_acid_mutation, Not assayed or wild type, microscopy) PMID:29514920
- rng2 (IQ motif containing GTPase activating protein): rng2delta (deletion, microscopy) PMID:21422229; rng2-pdeltaIQ (partial_amino_acid_deletion, Not assayed or wild type, cell growth assay) PMID:23615450

Further genes annotated to more specific terms (1):
vps4

Phenotype: decreased protein localization to medial cortical node
A cell phenotype in which the localization of a protein to the medial cortical nodes is decreased in the vegetative growth phase of the life cycle.
Identifier: FYPO:0006326
Synonyms: decreased protein localisation to medial cortical node; decreased protein localization to medial cortical node during vegetative growth; reduced protein localization to medial cortical node
Parent terms: is a abnormal protein localization to medial cortical node
Child terms with annotated genes: decreased protein localization to medial cortical node, with protein distributed in cell cortex, during vegetative growth (1)
